# protein ADP-ribosylase activity

Organism: Homo sapiens
Source: miEAA, miRPathDB GO Molecular function mature

microRNAs (1):
- hsa-miR-4799-5p
